Gene list: Smith-Magenis syndrome
Species: Homo sapiens
Database: Enrichr library Rare Diseases AutoRIF ARCHS4 Predictions
Set type: genes associated with a disease
Resource: https://amp.pharm.mssm.edu/geneshot/

Genes (200):
ABCA2, ABR, ACAP3, ACIN1, ADD1, ADGRL1, AGAP3, AGPAT3, AKT1, ANAPC2, ANKRD52, AP3D1, ARHGAP35, ARHGEF11, ARHGEF25, ATN1, ATP2A2, ATXN2L, ATXN7L3, BAG6, BTBD2, CABIN1, CALM3, CAMTA2, CARM1,
CCAR2, CDC42BPB, CHD3, CIC, CLASRP, CLPTM1, CLSTN3, CLUH, CNOT3, CSNK1G2, CTIF, DAB2IP, DCAF15, DCTN1, DDX17, DENND4B, DGKZ, DLG4, DNAJB2, DNAJC5, DNM2, DVL1, DVL3, DYNC1H1, DYNLL2,
EPN1, ERF, FAM168A, FAM168B, FAM53B, FBRS, FBRSL1, FBXL19, FBXO41, GABBR1, GAK, GDI1, GIT1, GNB1, GSK3A, GTF3C1, HCFC1, HECTD4, HNRNPUL1, HTT, HUWE1, INPPL1, INTS1, IQSEC1, KCNC3,
KCTD2, KDM2A, KDM5C, KIF1C, KLC2, KMT2B, LENG8, LMTK3, MADD, MAN2C1, MAP3K10, MAP4, MAP7D1, MAPK8IP3, MAPKBP1, MAST2, MCM3AP, MECP2, MEF2D, MEGF8, MGRN1, MIB2, MINK1, MLLT1, MLLT6,
MPRIP, MTA1, MTCL2, MTSS2, MXD4, MYO18A, NACC2, NCOR2, NEURL4, NFE2L1, NISCH, NOP9, NPIPA1, NUMA1, OGDH, PACS1, PACS2, PBX2, PCNX3, PHF2, PHRF1, PI4KA, PIP5K1C, PKD1, PKD1P1,
PLCG1, PLEKHM2, POLR2A, PPP1R12C, PPP1R9B, PPP3R1, PPP6R1, PPP6R2, PRKACA, PRPF8, PRR12, PRRC2A, PRRC2B, PTPN23, RAI1, RALGDS, RAPGEF1, RERE, REXO1, RP11-1212A22.1, RP11-958N24.1, RPTOR, SBF1, SCAF1, SEC16A,
SEPTIN9, SETD1A, SF1, SGSM2, SH3GLB2, SIN3B, SKI, SMG5, SNRNP70, SPTAN1, SRCAP, SREBF2, SRRM2, STRN4, SUN2, SUPT6H, SYMPK, SYNGAP1, TAOK2, TBC1D9B, TEF, THRA, TLE5, TMEM259, TMEM63B,
TNK2, TNPO2, TNRC18, TOM1L2, TRAPPC10, TRRAP, TSC2, UBR4, UBTF, ULK1, UPF1, USF2, USP19, WDTC1, WNK1, XAB2, YWHAG, ZBTB47, ZC3H7B, ZER1, ZMIZ2, ZNF316, ZNF592, ZNF865, ZSWIM8
